GO term: positive regulation of inositol trisphosphate biosynthetic process
Species: Rattus norvegicus
Database: Gene Ontology annotations
Description: Any process that activates or increases the frequency, rate or extent of the chemical reactions and pathways resulting in the formation of inositol trisphosphate.
Identifier: GO:0032962
Synonyms: positive regulation of inositol trisphosphate anabolism; positive regulation of inositol trisphosphate biosynthesis; positive regulation of inositol trisphosphate formation; positive regulation of inositol trisphosphate synthesis; positive regulation of IP3 biosynthesis; positive regulation of IP3 biosynthetic process
Parent terms: is a regulation of inositol trisphosphate biosynthetic process; is a positive regulation of inositol phosphate biosynthetic process
Regulates: positively regulates inositol trisphosphate biosynthetic process
Aspect: biological process
Evidence codes: IDA direct assay; IMP mutant phenotype; ISO sequence orthology; ISS sequence or structural similarity

Genes annotated directly (7):
- P2ry1 (purinergic receptor P2Y1): involved in, IDA PMID:11390975
- P2ry6 (pyrimidinergic receptor P2Y6): involved in, ISO
- Gper1 (G protein-coupled estrogen receptor 1): involved in, ISS; ISO
- Plcd1 (phospholipase C, delta 1): involved in, IMP PMID:16709602
- Lhcgr (luteinizing hormone/choriogonadotropin receptor): involved in, ISO
- Pou1f1 (POU class 1 homeobox 1): acts upstream of or within, ISO
- Myh9 (myosin, heavy chain 9): involved in, IMP PMID:20068007
